Organism: Homo sapiens
Source: Enrichr library GO Biological Process 2026
Set type: genes annotated to a Gene Ontology biological process
Resource: http://www.geneontology.org/

Genes (19):
TBC1D12, LAPTM4B, RAB5A, UBQLN2, CHEK2, IFT88, C9orf72, ELAPOR1, TBC1D14, ATM, TFEB, SCARB2, ANXA2, RAB1B, MTMR3, MTM1, IFT20, MTOR, PIKFYVE

Set: Regulation of Vacuole Organization (GO:0044088)
